Organism: Homo sapiens
Source: Enrichr library Rummagene signatures
Set type: gene sets mined from supplementary tables of open-access papers
Resource: https://rummagene.com/

Labelled down (220):
BUD23, CDK9, CEBPA, CIC, CILK1, CRY2, CTDSP1, DAXX, DNM2, E2F1, EEF2, EGFR, EIF2AK4, EIF4G1, ELP1, ERCC3, ERF, ERP29, ETS1, F2, F2RL1, FBXW11, FGF10, FZD5, GATC,
GMEB2, GSPT1, GTF2H4, GTF3C1, HIF1A, HINT1, HIRA, HMG20B, HMGA1, HNRNPA0, HSF1, IGF2, ILK, INPPL1, IRAK1, IREB2, ITGA6, JUN, KANK2, KAT5, KDM2A, KDM5C, KDM6A, KLF6, LANCL2,
LGR4, LMNA, LSM14A, LTF, MACROH2A2, MAF1, MAML1, MAN2B1, MAP2K3, MAP3K5, MAVS, MECP2, MED1, MED10, MED12, MED31, MEGF8, MET, MICAL2, MKKS, MKNK1, MKNK2, MLLT1, MN1, MNAT1,
MNDA, MRTFA, MYBBP1A, MYBL2, NACC1, NEDD4L, NFKBIB, NFYC, NKX6-1, NOS1, NPAS2, NPNT, NR2F2, NR2F6, NR5A2, NUP85, OTUD7B, OTX1, OVOL1, P2RY1, PATZ1, PAWR, PBX1, PCK1, PDPK1,
PDPK2P, PIM1, PINK1, PIR, PIWIL2, PKIG, PLA2G1B, PNRC1, POFUT1, POLD1, POLDIP3, POLR2H, POM121, POM121B, POM121C, POU2AF1, PPRC1, PRCC, PRKCSH, PRKDC, PROX1, PRR13, PSMB10, PTK2B, PTPN22,
PYHIN1, RAB27A, RBM14, RBM14-RBM4, RBM39, RBPJ, RBX1, RGS2, RHOG, RNF40, RNF41, RNH1, RPL39, RPL9, RPS2, RPS6KB2, RTF1, RUVBL2, S1PR1, SAMHD1, SAV1, SCRT2, SCYL1, SEC16B, SETD7,
SF3B4, SFPQ, SIRT6, SIRT7, SIX3, SLC9A1, SMAD1, SMAD6, SMARCA2, SMO, SMYD3, SNRNP70, SOX8, SPRED2, SRPK1, SRSF9, SSB, STAT1, STK16, TADA3, TAF11, TAF6, TAF8, TARBP2, TCF3,
TEAD4, TET2, TFAM, TFE3, TGIF2, THRAP3, TICAM1, TIPARP, TNFRSF1B, TNFSF13, TNIP2, TOB2, TOP1, TP53INP1, TRADD, TRAF7, TRIB2, TRIM11, TRIM8, TSPAN8, U2AF2, USP16, VTN, WWC1, XRCC6,
YAP1, ZBTB16, ZBTB45, ZBTB7A, ZFHX3, ZFP36, ZMIZ2, ZNF205, ZNF213, ZNF324, ZNF324B, ZNF362, ZNF444, ZNF513, ZNF618, ZNF655, ZNF880, ZSCAN21, ZXDA, ZXDB

Gene set: PMC6547541-13059 2019 1713 MOESM2 ESM.xlsx-PageRank DN-Unnamed 31
Study: PMC6547541
